Organism: Homo sapiens
Source: KEA3, STRING.bind library
Content: physical partners from STRING

Interacting proteins (111):
SACK1H, RGS5, USP34, CRY2, SEC13, RPS27A, UCKL1, GLI3, SACK1D, SACK1G, EPM2AIP1, AMER1, RGS17, DVL3, PPP2R5D, RGS6, A1BG-AS1, WNT1, RBX1, LRP5L, PPP2R5E, RGS19, BTRC, SNX24, CSNK1E,
PRKACB, RIOK2, RGS18, MZT2B, APC2, BYSL, CUL3, RGS21, GLI1, RIPK1, RASAL2, RGS16, UCK2, RGS14, NFATC2, UCK1, UBA52, RGS8, GLI2, GRK3, SIAH1, CUL1, RGS10, RGS3, LRP5,
TIMELESS, FBXW11, DVL2, PPP2R5C, GRK2, ZNF618, UBB, WDR64, PPP2CB, DYNLL2, RGS2, SEC23B, NFATC3, RGS11, RGS12, UBC, SMO, TSR1, DBR1, GRID2IP, SACK1B, CACYBP, LRP6, RGS4, SEC16A,
HSP90AA1, PPP2R5A, APC, GSK3A, CTNNB1, SNX22, JUP, PRKACG, CSNK1D, KSR1, PRKACA, RGS9, CTNNBIP1, WEE1, MZT2A, GSK3B, RGS20, CSNK1A1L, PPP2R5B, HMMR, PPP2R1A, ANKLE2, RGS7, ZBTB21, RGS13,
DVL1, CRY1, SKP1, AXIN2, PPP2R1B, BACH1, PPP2CA, AXIN1, LTV1, UNC45A, RGS1

Kinase: CSNK1A1 (casein kinase 1 alpha 1)
